Organism: Homo sapiens
Source: GenCC gene-disease validity submissions

Genes (1):
- ATP6V0A4 (ATPase H+ transporting V0 subunit a4): strong (autosomal recessive, Ambry Genetics); strong (autosomal recessive, Labcorp Genetics (formerly Invitae)) PMID:12414817 PMID:16611712; strong (autosomal recessive, PanelApp Australia) PMID:10973252 PMID:12414817; definitive (autosomal recessive, Natera)

Disease: renal tubular acidosis, distal, 3, with or without sensorineural hearing loss
Identifier: MONDO:0011268
